regulation of cell-substrate adhesion (GO:0010810)
Mus musculus, miEAA, GO Annotations indirect mature

microRNAs (22):
mmu-miR-10a-5p mmu-miR-10b-5p mmu-miR-1195 mmu-miR-1199-5p mmu-miR-129-5p mmu-miR-151-5p mmu-miR-17-5p mmu-miR-218-5p mmu-miR-290a-5p mmu-miR-292a-5p mmu-miR-298-5p mmu-miR-3089-5p mmu-miR-339-5p mmu-miR-340-5p mmu-miR-5104 mmu-miR-5135 mmu-miR-590-3p mmu-miR-665-3p mmu-miR-669n mmu-miR-706 mmu-miR-709 mmu-miR-804
